Organism: Drosophila melanogaster
Source: Alliance of Genome Resources disease annotations
Evidence codes: IEA electronic annotation

Associated genes (1):
- cher (cheerio): implicated via orthology, IEA based on FLNA (Hsa)

Disease: terminal osseous dysplasia
A syndrome characterized by skeletal dysplasia of the limbs, pigmentary defects of the skin, and recurrent digital fibroma during infancy that has material basis in heterozygous mutation in the FLNA gene on chromosome Xq28.
Identifier: DOID:0112149
Synonyms: digital osseous dysplasia with facial pigmentary defects and multiple frenula; ODPD; ODPF; ODPF syndrome; terminal osseous dysplasia and pigmentary defects; terminal osseous dysplasia-pigmentary defects syndrome
Parent terms: is a X-linked monogenic disease; is a autosomal dominant disease; is a pigmentation disease; is a syndrome; is a osteochondrodysplasia; is a Congenital Foot Deformities; is a Congenital Hand Deformities
